# regulation of intracellular cholesterol transport

Organism: Gallus gallus
Source: Gene Ontology annotations
Aspect: biological process
Evidence codes: IEA electronic annotation

Any process that modulates the frequency, rate or extent of the directed movement of cholesterol within cells.

Genes annotated directly: involved in, IEA (4):
- ARV1 (ARV1 homolog, fatty acid homeostasis modulator)
- NUS1 (NUS1 dehydrodolichyl diphosphate synthase subunit)
- TMEM97 (transmembrane protein 97)
- ABCA2 (ATP binding cassette subfamily A member 2)

Further genes annotated to more specific terms (3):
- LDLRAP1 (low density lipoprotein receptor adaptor protein 1)
- PCSK9 (proprotein convertase subtilisin/kexin type 9)
- SCP2 (sterol carrier protein 2)

Identifier: GO:0032383
Parent terms: is a regulation of cholesterol transport; is a regulation of intracellular sterol transport
Regulates: regulates intracellular cholesterol transport
Child terms with annotated genes: negative regulation of intracellular cholesterol transport (1); positive regulation of intracellular cholesterol transport (2)
